Gene-disease associations from all sources, text mining included, DisGeNET
Organism: Homo sapiens

MENTAL RETARDATION, AUTOSOMAL DOMINANT 57: TLK2
MENTAL RETARDATION, AUTOSOMAL DOMINANT 58: SET
MENTAL RETARDATION, AUTOSOMAL DOMINANT 6: GRIN2B
MENTAL RETARDATION, AUTOSOMAL DOMINANT 7: DYRK1A
MENTAL RETARDATION, AUTOSOMAL DOMINANT 9: KIF1A
MENTAL RETARDATION, AUTOSOMAL RECESSIVE 10: CRBN
MENTAL RETARDATION, AUTOSOMAL RECESSIVE 11: CRBN
MENTAL RETARDATION, AUTOSOMAL RECESSIVE 12: ST3GAL3, CRBN
MENTAL RETARDATION, AUTOSOMAL RECESSIVE 13: TRAPPC9
MENTAL RETARDATION, AUTOSOMAL RECESSIVE 14: TECR, CRBN
MENTAL RETARDATION, AUTOSOMAL RECESSIVE 15: MAN1B1
MENTAL RETARDATION, AUTOSOMAL RECESSIVE 16: CRBN
MENTAL RETARDATION, AUTOSOMAL RECESSIVE 17: PGAP2
MENTAL RETARDATION, AUTOSOMAL RECESSIVE 18: MED23, CRBN
MENTAL RETARDATION, AUTOSOMAL RECESSIVE 19: CRBN
MENTAL RETARDATION, AUTOSOMAL RECESSIVE 23: CRBN
MENTAL RETARDATION, AUTOSOMAL RECESSIVE 24: CRBN
MENTAL RETARDATION, AUTOSOMAL RECESSIVE 25: CRBN
MENTAL RETARDATION, AUTOSOMAL RECESSIVE 27: LINS1, CRBN
MENTAL RETARDATION, AUTOSOMAL RECESSIVE 28: CRBN
MENTAL RETARDATION, AUTOSOMAL RECESSIVE 29: CRBN
MENTAL RETARDATION, AUTOSOMAL RECESSIVE 3: CC2D1A, CRBN
MENTAL RETARDATION, AUTOSOMAL RECESSIVE 30: CRBN
MENTAL RETARDATION, AUTOSOMAL RECESSIVE 31: CRBN
MENTAL RETARDATION, AUTOSOMAL RECESSIVE 33: CRBN
MENTAL RETARDATION, AUTOSOMAL RECESSIVE 34, WITH VARIANT LISSENCEPHALY: CRADD, CRBN
MENTAL RETARDATION, AUTOSOMAL RECESSIVE 36: ADAT3, SCAMP4
MENTAL RETARDATION, AUTOSOMAL RECESSIVE 37: ANK3, CRBN
MENTAL RETARDATION, AUTOSOMAL RECESSIVE 38: HERC2, CRBN
MENTAL RETARDATION, AUTOSOMAL RECESSIVE 39: TTI2, CRBN, MAK16
MENTAL RETARDATION, AUTOSOMAL RECESSIVE 4: CRBN
MENTAL RETARDATION, AUTOSOMAL RECESSIVE 40: TAF2, CRBN
MENTAL RETARDATION, AUTOSOMAL RECESSIVE 41: KPTN, CRBN
MENTAL RETARDATION, AUTOSOMAL RECESSIVE 42: PGAP1, CRBN
MENTAL RETARDATION, AUTOSOMAL RECESSIVE 43: WASHC4, CRBN
MENTAL RETARDATION, AUTOSOMAL RECESSIVE 44: METTL23, CRBN
MENTAL RETARDATION, AUTOSOMAL RECESSIVE 45: FBXO31
MENTAL RETARDATION, AUTOSOMAL RECESSIVE 46: NDST1
MENTAL RETARDATION, AUTOSOMAL RECESSIVE 47: FMN2
MENTAL RETARDATION, AUTOSOMAL RECESSIVE 48: SLC6A17
